GO term: secondary metabolite biosynthetic process
Species: Aspergillus nidulans FGSC A4
Database: Gene Ontology annotations
Description: The chemical reactions and pathways resulting in the formation of secondary metabolites, the compounds that are not necessarily required for growth and maintenance of cells, and are often unique to a taxon.
Identifier: GO:0044550
Synonyms: secondary metabolite biosynthesis
Parent terms: is a biosynthetic process; is a secondary metabolic process
Child terms with annotated genes: toxin biosynthetic process (54); phenylpropanoid biosynthetic process (1); alkaloid biosynthetic process (17); siderophore biosynthetic process (5); polyketide biosynthetic process (10); asperthecin biosynthetic process (6); penicillin biosynthetic process (15); melanin biosynthetic process (1); cichorine biosynthetic process (7); emericellamide biosynthetic process (6); dehydroaustinol biosynthetic process (16); emodin biosynthetic process (1); o-orsellinic acid biosynthetic process (3); arugosin biosynthetic process (1); violaceol I biosynthetic process (1); violaceol II biosynthetic process (1); emericellin biosynthetic process (1); shamixanthone biosynthetic process (4); monodictyphenone biosynthetic process (9)
Aspect: biological process
Evidence codes: IBA biological aspect of ancestor; IDA direct assay; IEA electronic annotation; IEP expression pattern; IGC genomic context; IMP mutant phenotype

Genes annotated directly (17):
- ANIA_00523 (protein pkdA): involved in, IBA; IEA | acts upstream of or within, IEP PMID:22506079; IMP PMID:22510154; IGC PMID:22506079
- ANIA_03225 (protein CYP631B1): involved in, IEA | acts upstream of or within, IMP PMID:23706169
- ANIA_03229 (protein pkfF): involved in, IBA; IEA | acts upstream of or within, IMP PMID:23706169
- ANIA_07070 (protein pkgB): involved in, IBA; IEA | acts upstream of or within, IMP PMID:22510154
- ANIA_07897 (protein dbaB): involved in, IBA | acts upstream of or within, IEP PMID:23001671
- ANIA_07899 (protein dbaE): involved in, IBA; IEA | acts upstream of or within, IEP PMID:23001671
- ANIA_07902 (protein dbaH): involved in, IBA; IEA | acts upstream of or within, IEP PMID:23001671
- cicH: involved in, IEA | acts upstream of or within, IMP PMID:24244835
- fadA: acts upstream of or within, IMP PMID:9339347
- mdpB: acts upstream of or within, IMP PMID:21351751
- mdpG: involved in, IBA; IEA | acts upstream of or within, IMP PMID:19448638
- mdpK: acts upstream of or within, IMP PMID:21351751
- mdpL: involved in, IBA | acts upstream of or within, IMP PMID:21351751
- pkfC: involved in, IBA | acts upstream of or within, IMP PMID:23706169
- tdiB: acts upstream of or within, IDA PMID:17704773; IMP PMID:17704773
- tdiC: acts upstream of or within, IDA PMID:17704773
- tdiE: acts upstream of or within, IDA PMID:17704773

Genes annotated directly: involved in, IBA (77):
- ANIA_02035 (protein pkhB)
- ANIA_05421 (flavin-containing monooxygenase)
- ANIA_04151 (flavin-containing monooxygenase)
- ANIA_10430 (uncharacterized protein)
- ANIA_09348 (GMC family oxidoreductase)
- ANIA_00574 (SDR family NAD(P)-dependent oxidoreductase)
- ANIA_09265 (uncharacterized protein)
- ANIA_05258 (FAD-binding oxidoreductase)
- stcA
- ANIA_10370 (questin oxidase family protein)
- ANIA_06952 (uncharacterized protein)
- ausB
- ANIA_08960 (uncharacterized protein)
- ANIA_07793 (flavin-containing monooxygenase)
- asqG
- afoF
- ANIA_01313 (uncharacterized protein)
- ANIA_04363 (FAD-binding oxidoreductase)
- ausM
- ANIA_06655 (protein gudC)
- xptC
- ANIA_09005 (type I polyketide synthase)
- ANIA_05846 (FAD-binding oxidoreductase)
- ANIA_06750 (FAD-dependent oxidoreductase)
- ANIA_05415 (uncharacterized protein)
- ANIA_11191 (type I polyketide synthase)
- ANIA_02033 (FAD-dependent oxidoreductase)
- afoG
- ANIA_02609 (uncharacterized protein)
- ANIA_08588 (FAD-dependent oxidoreductase)
- ANIA_08140 (FAD-dependent oxidoreductase)
- ANIA_06789 (uncharacterized protein)
- ANIA_08521 (FAD-dependent oxidoreductase)
- ANIA_07071 (protein pkgA)
- ANIA_01311 (FAD-dependent oxidoreductase)
- stcU
- ANIA_00761 (uncharacterized protein)
- ANIA_02032 (protein pkhA)
- ANIA_08569 (uncharacterized protein)
- asqN
- ANIA_07809 (questin oxidase family protein)
- ANIA_09308 (FAD-binding oxidoreductase)
- sidC (nonribosomal siderophore peptide synthase SidC)
- ivoA (uncharacterized protein)
- ANIA_03496 (protein inpB)
- ANIA_05550 (uncharacterized protein)
- mdpC
- ANIA_05285 (uncharacterized protein)
- asqK
- ANIA_01786 (FAD-dependent oxidoreductase)
- ANIA_10021 (uncharacterized protein)
- ANIA_03960 (uncharacterized protein)
- ANIA_10930 (putative FAD-dependent oxygenase)
- ANIA_09244 (uncharacterized protein)
- ANIA_03230 (protein pkfA)
- apdA
- ANIA_10889 (uncharacterized protein)
- ANIA_07884 (uncharacterized protein)
- ANIA_04006 (GMC family oxidoreductase)
- ausC
- ANIA_02398 (uncharacterized protein)
- ANIA_07517 (questin oxidase family protein)
- ANIA_07819 (uncharacterized protein)
- ANIA_06791 (type I polyketide synthase)
- ANIA_04008 (uncharacterized protein)
- ANIA_06945 (uncharacterized protein)
- ANIA_03560 (uncharacterized protein)
- ANIA_07852 (uncharacterized protein)
- ANIA_08378 (FAD-dependent oxidoreductase)
- ANIA_10815 (uncharacterized protein)
- ANIA_09159 (uncharacterized protein)
- ANIA_07339 (uncharacterized protein)
- asqD
- ANIA_06018 (FAD-dependent oxidoreductase)
- ANIA_03488 (flavin-containing monooxygenase)
- cicE
- aptC

Genes annotated directly: involved in, IBA; IEA (32):
- mdpF
- ANIA_03386 (protein pkiA)
- aptA
- aptB
- afoD
- ANIA_05524 (putative metallo-beta-lactamase domain protein)
- ANIA_03612 (type I polyketide synthase)
- sidD (nonribosomal peptide synthase SidD)
- stcN
- fma-PKS (polyketide synthase fmaB)
- ANIA_02114 (uncharacterized protein)
- ANIA_03565 (MBL fold metallo-hydrolase)
- easA
- ANIA_08910 (type I polyketide synthase)
- ANIA_00529 (uncharacterized protein)
- ANIA_07056 (GMC family oxidoreductase)
- ANIA_03382 (protein salA)
- ANIA_07838 (uncharacterized protein)
- ANIA_10931 (GMC family oxidoreductase)
- sdgA
- ANIA_06431 (uncharacterized protein)
- ANIA_06445 (protein cicC)
- ausA
- ANIA_04212 (GMC family oxidoreductase)
- ANIA_00530 (uncharacterized protein)
- ANIA_02031 (uncharacterized protein)
- ANIA_03227 (protein pkfD)
- afoE
- afoC
- orsA
- ANIA_07382 (putative salicylate hydroxylase)
- ANIA_06448 (protein pkbA)

Genes annotated directly: involved in, IEA (90):
- ANIA_03887 (uncharacterized protein)
- ANIA_03349 (protein CYP659A1)
- ANIA_03272 (protein CYP667A1)
- ANIA_00338 (protein CYP680A1)
- ANIA_08437 (protein CYP5125A1)
- ANIA_10776 (cytochrome P450)
- ANIA_07773 (protein CYP573A3)
- ANIA_08139 (protein CYP652A1)
- ANIA_10421 (MBL fold metallo-hydrolase)
- ANIA_07359 (protein CYP5078A3)
- ANIA_06787 (protein CYP682C1)
- fmaG (protein CYP620D1)
- ANIA_11220 (uncharacterized protein)
- ANIA_10617 (cytochrome P450)
- erg5 (C-22 sterol desaturase)
- ANIA_08358 (protein CYP530A3)
- ANIA_10613 (cytochrome P450)
- ANIA_08309 (protein CYP682B1)
- ANIA_00459 (protein CYP578C1)
- ANIA_08530 (protein CYP68L1)
- ANIA_08283 (sterol 14-demethylase cyp51B)
- ANIA_03281 (protein CYP567D1)
- ausG
- stcB
- ANIA_05553 (protein CYP5080D1)
- ANIA_06407 (cytochrome P450)
- ANIA_05665 (protein CYP531D2)
- ANIA_00028 (MBL fold metallo-hydrolase)
- ANIA_06321 (protein CYP656A1)
- ANIA_07316 (N-acyl homoserine lactonase family protein)
- apdE
- ANIA_10887 (cytochrome P450)
- ANIA_06414 (protein CYP62C1)
- ANIA_01748 (protein CYP666A1)
- ANIA_10259 (cytochrome P450)
- ANIA_08004 (protein CYP541B1)
- ANIA_09027 (N-acyl homoserine lactonase family protein)
- ausI
- ANIA_09384 (protein CYP584E1)
- ANIA_02706 (putative cytochrome CYP56B1)
- ANIA_03497 (protein CYP623B2)
- ANIA_08635 (MBL fold metallo-hydrolase)
- ANIA_07131 (protein CYP52H1)
- ANIA_06835 (protein CYP505A8)
- ANIA_01737 (protein CYP567C1)
- ANIA_03917 (protein CYP539D1)
- ANIA_07969 (protein CYP674A1)
- ANIA_07522 (protein CYP65T1)
- ANIA_03609 (protein CYP681A1)
- ausR
- ANIA_01601 (protein CYP620E1)
- ANIA_07903 (beta-ketoacyl)
- ivoC
- easB
- ppoA
- ANIA_10028 (cytochrome P450)
- ANIA_05433 (protein CYP673A1)
- ysh1 (cleavage polyadenylation factor subunit YSH1)
- ANIA_03523 (MBL fold metallo-hydrolase)
- ANIA_06057 (protein CYP52G1)
- ANIA_08141 (protein CYP5073A1)
- ANIA_01901 (sterol 14-demethylase pdmA)
- ANIA_03082 (cleavage polyadenylation factor subunit CFT2)
- ANIA_09313 (protein CYP58D1)
- ANIA_02727 (protein CYP665A1)
- ANIA_10950 (cytochrome P450)
- ANIA_05335 (protein CYP5120B1)
- asqL
- ANIA_08438 (protein CYP658A1)
- ANIA_10962 (DNA cross-link repair protein PSO2)
- ANIA_02040 (protein CYP552A2)
- ANIA_01826 (MBL fold metallo-hydrolase)
- ANIA_01703 (cytochrome P450)
- ANIA_07932 (protein CYP682A1)
- ANIA_05360 (protein CYP58C1)
- ANIA_03275 (protein CYP567E1)
- ANIA_07772 (protein CYP5080B1)
- ANIA_05478 (uncharacterized protein)
- ANIA_03132 (putative Zn-dependent hydrolase/oxidoreductase family protein)
- ANIA_05837 (protein CYP630B2)
- apdB
- ANIA_11192 (cytochrome P450)
- ANIA_01087 (protein CYP578B1)
- ANIA_02596 (protein CYP646A1)
- ANIA_02610 (protein CYP566C1)
- ANIA_09030 (protein CYP683A1)
- ANIA_06840 (uncharacterized protein)
- ANIA_04643 (protein CYP675A1)
- ANIA_08615 (protein CYP677A1)
- ANIA_02639 (MBL fold metallo-hydrolase)

Further genes annotated to more specific terms (92):
ace1, acvA, aflR, ANIA_00082, ANIA_00606, ANIA_00608, ANIA_01202, ANIA_02645, ANIA_03034, ANIA_03273, ANIA_03522, ANIA_05324, ANIA_06234, ANIA_06443, ANIA_06444, ANIA_06446, ANIA_06775, ANIA_07066, ANIA_07072, ANIA_07265, ANIA_07881, ANIA_08338, ANIA_08376, ANIA_08625, ANIA_08645,
ANIA_08815, ANIA_09007, ANIA_09210, ANIA_10080, ANIA_10215, ANIA_10289, ANIA_10704, ANIA_10811, ANIA_11194, ANIA_11214, asqH2, ausD, ausE, ausF, ausH, ausK, ausN, ausS, ayg1, brlA, easC, easD, fhpA, flbA, fluG,
fphA, gpgA, ipnA, lreA, mcsA, mdpD, mdpE, mpkB, napA, nptA, orsB, P9WEP8, palA, palB, palC, palF, penDE, pkcA, rcoA, rsmA, sfaD, sidA, stcC, stcE, stcF,
stcI, stcJ, stcK, stcL, stcO, stcQ, stcS, stcT, stcV, stcW, sumO, swtcG, tdiA, tdiD, velB, xptA, xptB
